TBX15
Homo sapiens, Harmonizome dataset JASPAR Predicted Human Transcription Factor Targets 2025

Link: https://ncbi.nlm.nih.gov/gene/6913
Set type: transcription factor
Association: target gene-transcription factor associations predicted using known transcription factor binding site motifs
Measurement: association by computational motif search

Genes (2500):
SYCE3, CSF2RA, H4C15, TCP10L, SERPINF2, SLC39A13-AS1, GRK1, RUNDC3B, EPS8L2, QTGAL, TICAM1, H3C7, CYB5A, SASH3, CHGA, CD300C, PLPPR2, PAX2, HOOK2, EPX, ZP4, ALG1L2, PTTG1IP, ASMT, LYPLA2,
SMOX, TRIM6-TRIM34, OR1N1, VNN1, SIRPD, H2BC4, KRTAP5-7, CD27, IKBKB, ZNF761, SPDYE8, PAGE4, IRF7, SDSL, PDE4C, MOBP, TBC1D25, PAPOLG, LACRT, RBAK-RBAKDN, TAF11L7, ACOD1, KRTAP2-2, MCEMP1, MEST,
CRELD2, GPRIN1, CSTB, PRAMEF26, GRK2, CHST11, SLC6A4, GALNT8, SOAT2, PDE8B, PNKD, TIRAP, RNASE7, SLC25A15, CD300A, NTNG2, ARHGAP42, SLC38A1, TESK1, SLC25A31, PCDHA6, DAG1, MUC1, ZNF236, ARPC4-TTLL3,
CDK10, MRPL35, SOX13, TCEAL6, MUCL3, OR7D4, VCL, RNF223, GAGE12C, GAGE1, GAGE13, GAGE12H, GAGE12D, GAGE12E, GAGE12F, GAGE12G, GAGE2E, GAGE2A, KLC3, DHDDS, CYP4Z1, CCL19, HIF3A, MYH16, GPR52,
MOGAT2, DNAJB8, IL3RA, IQUB, KCNV1, PTPRF, NUDT19, CORO1A, CLTRN, DCLRE1B, PRAMEF33, ZNF730, RUNDC3A, EIF5AL1, CWF19L2, MAMSTR, CHRND, XAGE2, APOBEC3G, ZNF660, LACTBL1, ALG12, DYRK2, IL6R, METAP2,
MIA3, NCF1, HNRNPCL4, STON1-GTF2A1L, CDH15, C5AR1, ZNF574, IL9R, UNC13D, GAPDHS, DAND5, CRB2, P2RY8, DENND3, MRPL33, AAMP, PROC, GNAI3, SLN, HEATR9, STAM, RRAD, TCF7L1, KCNAB2, EDRF1,
C4B, C4A, YIPF6, KRTAP13-1, NAA11, LRP10, DRC3, GLP1R, CIROZ, NDUFAB1, SIRAL2, REM2, NANOS3, RAET1G, TMEM35A, ZNF701, GNG8, SPAG16, OPN1MW3, CDC42EP5, NDUFB2, TMEM80, LRIG1, AKR1C1, OR10G3,
GZMM, SLC61A1, ZG16, TGFB1I1, IL36B, AGA-DT, UGP2, UBE2Z, GPR25, STING1, FCRL1, TOR4A, PIKFYVE, NPNT, C5AR2, CUL9, NSD2, ECRG4, EPAS1, HMGCS2, ANKLE1, IRAK3, TANGO6, ATP6AP2, IL22RA2,
SRFBP1, PJA1, CEMP1, ASIC1, CLPP, B4GALNT2, ZNF282, ZNF865, AKAP14, STYXL2, GOLGA7B, PDE6B, GPR148, TFR2, SSB, SHMT2, OR52E2, CTRL, KRT7, MCM7, FOXD4L3, PAM16, XAGE1A, SLC4A3, LBHD2,
CFAP97D2, HOOK3, GLI3, MTPAP, RTP5, ZNF805, GNAI2, PPP1R1C, NAA40, NDUFV1, LNX2, HPR, CEP295NL, TSSK4, PRAMEF20, TAF11L6, TAF11L4, ARPP21, GOLGA4, SPHKAP, RPP21, MINDY1, PRUNE1, CTF1, PKN2,
SEMA4A, DNPEP, SFXN5, ARID3A, APBA2, EXO5, PKN1, DRAM1, PLIN4, FCRL3, RGS8, KLHL6, BECN2, MGA, SCN4A, CD163L1, GUCA2B, CIMIP2A, SPMIP9, ACHE, TMED5, DCTN6, MOGAT3, TIPIN, PILRB,
TRAPPC2L, IL2RA, SLC27A4, GINS4, APOC4, WDR43, LDHD, COX8A, WTAP, SOS1, KLHL27, PNPLA6, ITM2C, ZNF273, CD19, RNF125, SOAT1, EDN3, ADH1C, NME1-NME2, GABPA, PAPSS2, MAGEC3, SRRM3, CTU1,
KIAA0040, INSC, USP37, VPS72, MIGA2, HSP90AB1, OXT, RCSD1, SULT6B1, FAM110A, GAB4, NPRL3, SIGLEC16, ARHGEF18, OR13C5, METTL13, FCAMR, DES, CA8, TCF7L2, PLS1, EVC, SNX20, FOXB1, SPINT4,
ADCY2, POLR1H, COPG1, APPBP2, FAM240A, C1QTNF4, CDHR5, ACTR6, SSR4, TFAP2C, CALML5, DNAJB13, VSIG8, VAMP5, MCF2L, ARF3, RPS26, TPGS1, APOM, RPS27A, NAPSA, RITA1, GJB5, HOXD9, CACUL1,
ARRDC2, OPALIN, MDN1, ZNF467, CCL17, ZEB1, ARHGEF17, CASP12, SLC6A20, MUSK, ANKRD2, DDX10, LITAF, SPACA7, SLC38A3, SAA2, SHBG, GP1BA, CYP2C18, CPA4, TBC1D26, MTMR9, VPS54, SMTN, CCNY,
RFX6, LRRC34, GKN1, IFT43, OVGP1, RASGEF1B, NCAPG, TTLL10, ECHS1, TMEM225B, SPINK5, LMAN2, SERPINB13, ZNF613, DGAT2, LY6G6C, RECK, FABP6, SLC45A4, TRAPPC1, CNTROB, TMEM154, GCNT1, OR10T2, ZNF770,
DCDC2B, SLPI, EPN3, PABIR3, CROCC2, PPP3CA, BCL2L2, IGSF9, NF1, GPR26, HLA-DOA, ETS1, S100A2, WSB2, SBK1, PRKCA, CNN1, CIRBP, TCEAL9, ZNF407, MRPL10, GPR50, PAGE2, TCF21, TTF2,
TXNL1, REG3A, CANT1, HAS3, FMNL2, LRRC8C, TMSB4X, TOM1L2, PIERCE1, RXRA, KTN1, TENT5D, FOXRED1, HNF1A, AZIN2, TMPRSS11B, ZNF593OS, ZBED8L, SCGB1C2, C1QTNF9B, SDR42E2, TSPAN32, NPS, RDH13, VCX3B,
SLC12A9, HMGCL, MAP2K6, VDAC2, RNF8, TANK, C1QTNF1, FBF1, SEC14L5, SLC1A6, ZNF30, DCANP1, TOP1MT, GUCA1ANB-GUCA1A, SFXN3, HTR3A, BNIPL, VCX, PORCN, PCDHGA7, RGPD6, TMEM191C, CD22, RPL3L, FGFRL1,
OR10H3, PLA2G4B, ZNF169, CTPS1, MEA1, FGD2, MAP3K3, TRPV2, USP30, MTMR1, CDHR2, LNCOG, SPDYE14, LRIF1, ATP10D, NUDCD1, MEX3C, LAPTM4B, ATCAY, ZNF483, HELLS, WDR64, GAGE12J, FA2H, KRTAP5-2,
TMED8, SAMD15, BCL2L13, PLPP6, CCT2, GABRP, ZNF490, DDX3Y, PLEKHH2, CLEC17A, VTCN1, PKHD1L1, FARP1, SERPINB7, SULT1C4, CCDC182, ENTHD1, RNF138, PCNX1, CXXC5, RASSF3, ZCCHC7, MTMR14, CYFIP2, OR52E5,
ZCCHC4, TMEM270, HPSE, ODF4, OR14A16, AQP8, RTN4R, GIPR, ENTPD3, STEAP3, FANCG, SLC19A1, MAGEC1, TNIP1, CFAP73, HNRNPM, TEX51, ZNF501, FERMT3, RARRES1, ATP13A2, AMOTL2, MAGEA2B, DNAJB12, OR1J1,
SARNP, XKR9, ATP10A, NICOL1, DGKQ, HSPB8, FCSK, MASP2, ANKRD37, FCN2, CYGB, KLF5, GPHA2, GML, CD160, CDCA3, SACK1H, CHORDC1, RAET1L, CLEC18C, RCC1, UNC93A, NSUN3, G3BP2, POLD3,
TBX10, OR51G1, OR2D2, DNAJC24, DCDC1, SPRR1A, PRELP, HNRNPH3, UCP3, DPEP2, COX4I2, ARHGEF4, SERPINF1, GGT6, TACC2, GNG14, DHTKD1, AP1M2, DBNL, KRTAP5-1, GAD1, EHD2, USP5, CIB3, DDB2,
GNPAT, FSAF1, CCR7, NUDT5, CNPY3, IQCN, CNKSR1, KDELR2, SUSD3, ENO2, KDELR3, MRPL43, TRNP1, LGALS13, EPHB1, ACTN2, PXYLP1, SPATA17, PAIP1, AGFG2, SLC44A5, SYNE2, CCDC117, FDPS, LYZL2,
QTRT1, HSPD1, PSG8, SYMPK, CHIT1, MLANA, OR8U3, CAPN1, CD300LD, GPR142, ZBED2, RFPL1, MAGEA1, OR12D3, ARK2C, LSMEM2, XAGE5, DEFB136, DNAJC5B, GFRA1, TEX13A, EXOSC4, ITPA, DNAH3, OR2M7,
SCEL, FUBP3, DDX60L, ATP5MF, ATP5MF-PTCD1, KRTAP13-3, NMRK2, CRB3, ACP5, PCOLCE, SLC5A11, SYP, TRIM28, RGS14, MRGPRE, RPS4Y2, DPEP2NB, TAF11L3, NOLC1, LCT, PRSS58, FZR1, TAF11L14, PRCP, SERPINA9,
PRAMEF15, APOL5, HRH2, ZNF479, PFKFB1, SRCAP, AOX1, CYP24A1, CA6, GAS2L1, PLEKHF2, PGM5, DCAF7, OR1S2, OR13C2, TINAG, LEMD3, SCP2D1, OR5B21, PTCH2, PYGO2, USP48, CTTNBP2, UBL4B, SMAGP,
SRL, TMPRSS4, DDX39B, RPS3, MRPL19, NFKBIB, PTPRJ, ALPP, LZTS3, CCDC66, SYSRN, MOCS1, TTC39A, COL27A1, ODAD3, DHX34, CD40, CLIP1, UBE2L5, GTF2I, ZACN, SEL1L2, ANO9, CPLANE2, PLCB4,
TMEM109, STMN4, KRT39, TSSC4, REXO2, UGT1A6, GIPC1, GABRR1, CNTLN, MAP2K1, SDCBP2, EXOSC10, RAB19, PRB2, TGDS, NPBWR2, PSG6, ZNF267, FBXO6, S100A7, CMBL, TBC1D19, CD320, OXSM, SLC23A3,
OR2C3, GCGR, SOFU1, DNAH12, TACR1, EIF5, STX16, COASY, CLDN22, BOLA2B, CDSN, FECH, TMEM231, AK4, SNX21, TNNC2, ADAMTS18, CTSL, NPIPA8, MAL2, WDTC1, GHSR, CXXC4, CBFA2T3, NOX5,
GLIPR2, MT1HL1, OR10S1, PIGU, CALCOCO1, LOXL1, RNF185, POC1B-GALNT4, LYRM4, ACR, SPDYE13, ZNF121, DOCK3, AMT, OTULIN-DT, OSGIN1, COL13A1, TTYH1, BIRC5, TNNI2, COX4I1, STPG3, SLC16A5, MACROD2, TEKTL1,
ZMYND15, AKIRIN2, MSI2, CD200, ZBTB32, RNF11, MVK, CENPS-CORT, EPHX4, RHBDD2, SCYGR1, CKM, SSR1, POLR1D, ADM2, ELF5, NINJ2, VWA5B2, XTBD1, IST1, EIPR1, KCNE1, PCDH10, EVPL, CDC6,
TCAP, GNAI1, DBH, DNAAF3, SLC22A9, SH3GL3, DOC2A, DNAJC15, SPMAP1, KCNJ18, SLC39A13, SQOR, SH3D19, EFNA3, OLFM4, ZNF439, PILRA, ZBTB44, VAMP7, IL18, G2E3, KIAA0232, ISG20L2, KIN, TMEM174,
MUTYH, SWAP70, SOX10, FOXD4L4, SH2D3A, TAS2R1, HOOK1, DRD2, LRP8, ABHD4, PYY, KRABD2, DDX59-AS1, TM9SF2, PWWP2A, COL5A1, LIN37, COMMD3-BMI1, MTG2, MED6, SLC26A9, PARPBP, NUP37, SELPLG, ARGFX,
OVCH1, OR3A3, PADI4, ZNF23, CDX1, CLPS, NDST1, MFF, NRSN2, NHP2, THAP3, HPDL, IL22RA1, PSORS1C1, CAVIN3, PODN, KRT6A, MANBAL, KLK10, PIDD1, TMED7-TICAM2, TMEM169, PECR, SMIM47, PPDPF,
SCYGR3, SMIM29, ASS1, CIMIP2C, DHRS7, APOC3, LYRM1, KRTAP11-1, ZNF175, AVL9, H2AC11, PRIMPOL, ACADVL, PHF1, MPO, LRRIQ4, FOXR1, GOLGA6L6, GOLGA6L1, GOLGA6L24, GOLGA6L26, ZNF772, CFAP53, ZNF496, CHID1,
FOLR3, OR6J1, ATP6V0D2, VWF, SLCO1B1, CUL1, RNFT1, LRRC52, BBOX1, NPC1L1, PALD1, TDRD1, SRP68, TMCO5A, SCGB1A1, KRT83, WNK2, FAM124A, CHRNB3, CALCB, HAUS8, RIPK3, NTMT2, ITCH, CDC20B,
KRTAP19-2, TMEM9, SCYGR4, DAZAP2, SNX3, FAM131A, OR7G1, OPA3, BCDIN3D, TMEM207, MRLN, PGAP1, ZNFX1, DYNAP, MTMR11, THOC2, NGFR, ATP6V1G3, SNRPA, NRP1, KREMEN1, FAM240B, VTA1, DLC1, SGCA,
CIART, MED30, SLC35G3, PTGES2, TMEM178A, ZNF844, PSME1, PLCH2, OR52E8, SACK1D, GDNF, PHOSPHO1, RBMS2, FNDC7, RHD, UBE2E1, RPRD2, COL20A1, OR4M2B, PTGDR, NLRP3, TCP11L2, RIPPLY1, MPG, MAGEA10,
CCL28, CWF19L1, PRR35, ZNF160, DNAH6, SPRR1B, PSME2, GBA3, ZC3H4, FGF20, CALCRL, TLR3, EDEM2, VMA21, ADAT1, ITGB3, NFILZ, ZNF705B, MKRN2, ICE1, PER2, TGFBR3L, SGPP2, CAND2, PCGF5,
IPO4, GALNT3, OR5M3, LRP5, CKS1B, VSIG1, TRIT1, RGS9BP, RDH5, CETN1, ENTPD7, OXR1, GZMH, NFE2L2, PDHB, NHLRC1, NFS1, ROMO1, DHRS7B, ERBB4, DNAJC5, LHB, SPATA19, DAPK1, FYCO1,
GPR78, IRF2-DT, MYPOP, DHRS4L2, GOLGA6L2, UBE4B, CD38, FZD4, ZSCAN25, PSMC1, CCDC22, TEKTIP1, WHR1, FRMPD1, SLC22A7, ORMDL2, PCDHGC4, SLC7A8, ATOH1, GAPVD1, ARID3B, HADHA, ASZ1, EGF, TNS1,
ASB14, GNA12, NKD2, ZNF28, SYNDIG1, SLC7A11, TRIM42, ITGA6, SEBOX, MKS1, NECAB3, CDK12, ZMYND12, PPCS, ACSM4, CFAP119, OCM, EZHIP, PFKFB2, DKK2, ACD, CD33, PRPF38B, SPDYE11, SPDYE17,
SPDYE12, PFN2, PCSK9, LPIN1, IL4, TTC22, CMTM3, CYB5R5, OR6C70, ELOF1, CNST, CHURC1-FNTB, HSD17B4, LRRC18, NRP2, COX10, FYB2, STXBP5L, TRAF3IP3, MRPL41, MRPS14, UBC, SLC39A1, MLST8, OR2T34,
INPP5J, CMTR1, TRAPPC14, LRRC46, EMCN, SLC11A2, ZNF609, SH3RF2, TUBB8B, AGBL5, TEDC2, CLNK, FAM81B, GNB3, PDK3, SPINK13, TBC1D3G, DUT-AS1, CAPNS2, THRA, SRSF8, SEMA3B, TMEM259, MRPL3, DMAP1,
PRSS50, THOC3, SRPRA, SMURF1, IQCC, SPNS1, IDH3G, ETF1, OR10H5, PLEKHO1, TASOR2, SNTB1, TMCC1, LINC02762, HINT3, ELFN2, INTS15, SESN2, KRTAP19-6, IGFLR1, GCNT2, OR9A2, VARS2, CPA1, SHISA7,
ABHD17A, SLC50A1, ZNF559, LELP1, PET117, LIPN, IRF9, TADA3, LHFPL3, HARBI1, MYBPH, CFAP44, GOLGA8R, GOLGA8O, SYNGR2, CYB5B, REST, PPT2, SMPD1, ERICH1, PRAP1, CCDC74A, KCNH8, TMEM213, UPF1,
LIMK1, ZFHX2, APOC1, CTNS, EIF3B, SHPK, MFAP5, TRIM48, G6PC3, HSBP1L1, PNLDC1, FCGRT, PDCD6, SPDYE6, XKR8, PTPRE, OR51L1, CBARP, HVCN1, FFAR2, GBP6, OPTN, ADGRE5, PTPN1, DDX27,
BANF2, RANGRF, IFITM3, CCDC160, NFKB1, ATOH8, BATF2, ZNF202, HCK, CD300LB, RAD51D, CLPSL1, DAPP1, RNF151, SPATS2L, TLCD4-RWDD3, GRIN3B, ZNF317, WFDC2, CCDC9, BFSP2, IL17B, BTBD8, RPL27A, TRIM66,
CALML3, ADAMTS3, SRRT, PSEN1, PHOX2B, CLSTN3, MLIP, KRTAP10-11, BACC1, IVD, SIK2, FIGLA, TSPAN16, CCDC144A, ZNF74, CELA3B, TMEM72, IGSF22, MICB, TOMM5, OR5P2, ZNF420, RAD54L, P2RY13, OR2A7,
CLDN4, ASIC2, ATP6V0B, MYLK3, RASSF7, CELF5, MS4A2, DRD3, TLCD1, NLRX1, HSPA4L, EXD1, SBNO1, SNX9, ANLN, MAPK15, JPH2, GPRC5A, SLC25A41, OTOG, TPRX2, RBP7, FUT2, DNHD1, SLC25A45,
SLAMF9, CBLIF, ITPRIPL1, ESR1, WNT8B, ZRSR2, LAG3, PAFAH2, OR2T8, EIF3C, BBLN, RPS3A, KDM4C, S100A11, DNAH14, PRSS8, TESMIN, LARP1, SPRYD7, HMOX1, CSNK2A2, ADAM32, KLK8, ZBP1, PICK1,
CRK, ACOT2, RPL10A, PLA2G4F, CRNN, TNRC6A, CERS4, LTA, FBXL15, DRP2, ZNF776, ZSWIM1, LGALS9, MYO15B, TRIM72, SERPINB1, NUCB1, TRAPPC9, NUDT10, PLA2G1B, SMIM35, ZBTB46, BRSK1, MZB1, ATP6V0C,
PEAK3, BEST2, ZNF587, OR52B2, GPR32, GCNT3, FRMD8, GAB2, ERCC1, SCN2A, FOXA2, GNB5, HOMER2, TSPAN15, NPIPB15, ZNF853, CLDN6, SELENOW, MED18, ATP6AP1, TERF2, TMPRSS7, SLC9A8, ZSWIM9, WDR53,
ALKBH5, TUBA8, POLR1A, SCN7A, SNRNP70, THEMIS2, WIPI2, APOL1, DPPA4, ZNF80, SVOPL, CPNE1, ROPN1, FLACC1, ABCG4, FBXL6, MCUB, FBXL2, CLDN8, NELFCD, CERKL, NEUROD1, STARD6, GPAT3, FAM237A,
LRR1, KCNMB3, SERPINA7, CADPS, ST3GAL5, IL17C, DAGLB, TPSAB1, PTBP1, FAIM, NUDT1, MRM2, TOR1B, FOXD4L1, MT1B, CABP5, GRIK4, ELK4, B3GALT5, FAM180B, ESPL1, PPIL2, NRDE2, RRP1B, DDA1,
HM13, UBR7, GON7, ACSM5, ANKRD12, CTAG1A, ADGRA2, SLC29A3, OR5I1, DDX43, MRPS27, XRCC1, EPHB4, SLC2A7, FAM236A, FBXO43, RPA4, CREM, CUL2, FAM234A, LRBA, SLC22A24, TPRA1, DEPDC7, GP6,
OR6C65, CCDC61, SRP19, BNIP3L, MRPL16, CPLANE1, TEX13D, GJA1, KIF15, POPDC3, NOMO3, NOMO1, DCK, H2BW2, KRT86, TATDN2, ARL6IP4, BDH1, IGLL5, ETFBKMT, UPK3B, RHOC, CCSER2, ACYP2, SYNGAP1,
EBLN2, E2F4, TMEM89, DBX2, GBP5, TMEM144, KIAA1143, PPM1M, ZNF780A, EXD2, HS6ST3, MORN3, GFI1B, RNF144A, TTC5, CCNB2, MUC17, MLH3, LMNTD1, DNAJC6, SNRPD3, GUCD1, IGFL4, ZNF572, ANO5,
OR2A42, DEFB135, CLEC4A, MSGN1, GRAMD1A, SCYGR2, CTRB1, ZNF429, TSG101, CLMP, RAP1A, GMEB2, TNN, SYN1, CLDN9, INS-IGF2, INS, HAT1, PRKCZ, APLP2, MRFAP1L2, CNTD1, COA3, DLG1, ABI2,
PHF3, MEF2D, ESYT2, MAGEE2, APOBEC4, UBA52, PPP2R2B, EEF1E1, WNT5B, PRR15L, CNPY1, RSPH3, RFXAP, ZNF852, TC2N, OR4D2, SLC25A28, ERGIC3, SPACDR, DARS1, IKBKE, TMEM128, IQCK, APOBEC3H, PRDM1,
AIMP1, KMT5C, SLC37A3, GAGE12B, SLC25A23, AMPD3, MRPL38, MAD2L1, ISLR, EEF1AKMT3, TMPRSS9, LACTB2, ZNF804B, TAC1, GPR18, VPS11, ZNF418, ZNF646, ZNF668, OR56A4, SERPINB10, LPP, THRSP, SRGAP2B, GNGT1,
LYZ, FADS6, STK24, AXIN2, PFDN4, TTC24, RBM15B, SPNS2, HIGD2A, PARP10, RECQL5, ZNF395, GUCA2A, STK4, ABRA, OR6X1, VPREB1, PARVG, COL6A2, NCBP3, IFIT1, RRM1, OR4D11, SH2D2A, KRTAP21-1,
ALPK3, PRELID2, H2BK1, VAC14, GMDS, CHP2, NEK6, SLC25A17, STUM, ACBD4, ZNF48, IDUA, ACRBP, TMEM164, ANKRD66, POLD4, FAM90A26, TRIM26, REP15, PAQR5, PITHD1, TMEM91, ARHGEF15, KCNA6, MUC3B,
PRR19, MGST2, NFXL1, BEST4, CLEC18A, PAQR8, SLAMF8, CLEC4C, TMEM25, PSG4, HEATR6, ALCAM, EFCAB10, TGIF1, UQCRHL, LINGO2, APEX2, OR13C9, MYLK2, SPTSSB, RAB4B, EMC8, SH2D3C, CFAP418, OR5AU1,
DGAT2L6, CHRDL2, IL1B, EVI5L, ARL11, CABYR, SCYGR8, PALM, SAGE1, DPEP3, RNF123, TRNAU1AP, TTR, CIMIP7, SPEM1, FHAD1, RAB15, PLK3, SLFN12, CCDC30, DHFR, NAXD, OR11L1, CDRT15L2, RBM10,
JMJD7, JMJD7-PLA2G4B, LILRA2, BCHE, B3GNT3, TMIE, CIMIP2B, RRP36, XKR5, SMIM10L2B, TCN1, FBXL7, NLRP8, SNX10, POLR2F, UGT2A1, LAMC3, MARCHF5, CFB, TAC3, HYLS1, ZNF33A, SLC1A3, UGT1A4, MESP2,
GARIN5A, PTMS, COX6A2, CDH24, KRTAP27-1, ATXN2L, TTPAL, TMEM150B, GP2, RNF213, SFXN4, ZNF446, GGNBP2, OGFR, ETV3L, LOC100288966, APOBR, BCL3, DEFB4A, KIR3DL3, KLKB1, CALM3, CSPG4, TMEM247, PRX,
OSBPL6, ZNF165, OXSR1, RIPK1, CAVIN2, COLEC12, SPINK7, LZTS2, PAWR, WAC, FSCN1, FAM181A, PGAP3, CEBPB, IQANK1, SPSB4, CPSF2, PWP2, FAM32A, TMEM190, ACY1, ABHD14B, COL14A1, CBFA2T2, MKNK2,
MTFP1, AMMECR1L, TTBK1, KCNK12, AIFM3, NPIPB13, MAGEA8, SLC25A20, AVIL, PLA2G10, PWWP3A, SIPA1, OR51I1, ARID5A, MXI1, DPRX, ADAMTS16, PRR20G, ICAM2, SAMD8, RALGAPB, SLC4A1, GNG10, ERCC3, ATP5MGL,
NOL12, MMACHC, POLM, OR2AG1, TEX30, DHFR2, SLC4A9, MFSD8, PEX5, SLC13A2, SMPDL3B, AOAH, CCT7, COX14, LOC124905743, TXNL4B, MAN2C1, ATF5, UBE2D4, URGCP, RNF17, PDE5A, PTGES3L-AARSD1, PTGES3L, RUNDC1,
ITPR1, KCNK7, FAAP20, DDAH1, FAM170A, EMILIN1, POLE3, RPRD1B, SLC8B1, USF3, FITM2, DRC7, NPEPL1, ATG4C, RBM3, CCZ1B, PDZD7, HSD11B2, SLC37A2, RHOBTB1, SYDE1, ATP5F1C, ITGA4, SLC8A2, RASGRF2,
CENPVL3, CENPVL2, DDTL, HES3, CCDC25, DSPP, ARHGEF39, SSBP1, SULT1B1, ZNF276, BCAT2, NUP214, VSIG2, TTC12, HDAC7, KCNK16, FXYD1, RBM19, XDH, TPRN, BSG, PPARD, OR51V1, TNFAIP3, RAET1E,
CYB561A3, GGA3, NUP93, TECPR1, PAQR6, TRIB3, FAM167B, CRIPTO3, PALS2, PLEKHG4B, WFIKKN2, LUC7L3, WDR73, KIF5C, CHMP4B, POMK, ACTR3B, TUBGCP4, APOE, PPFIA3, IL1R2, SLC71A2, ARG2, B3GNT5, PTCH1,
IZUMO2, RAB3IL1, OR1M1, RASGRP1, CMTM2, MCM10, TAF11L2, MAST3, HBZ, XYLB, EXOSC5, EGFL6, RPS29, SIGMAR1, KCNC3, PROP1, GAGE10, EPHX1, ARHGAP15, UGT1A5, CHRDL1, SENP2, KRTAP17-1, RAB6C, OR2AE1,
PTAFR, GALNT18, TEX13B, LEKR1, RAB28, STIP1, CNIH4, ANXA8L1, BOLA3, KLF2, SPATA46, IMPACT, CCDC88B, CIC, TEKT2, ZNF708, DEGS1, FMC1-LUC7L2, CCDC83, CAB39, OR10R2, FOXK2, POLR2D, WDR5, ADAM33,
PPIL3, SNX30, NEK11, TIMM10B, ARFIP2, KCNN4, CUL5, IL27, SLC22A25, MRAP, GET3, SPEM3, COL4A2, SV2A, DNAJC30, BUD23, CDT1, ASAH2B, ARHGAP27, PLCG2, NOL6, MYB, TMEM138, HACD4, ZNF540,
MMP1, TNS2, OOSP4A, RUNX1, MGST3, RCAN1, RNASEL, ATP6V1H, CDH11, SIAH1, DCAKD, ANXA9, LGALS3, TLK2, PLEKHO2, SLC35B4, PLEKHF1, PSMA4, JARID2, NPHS2, NCR1, ARK2N, FAM90A1, TMIGD2, STAP1,
ZNF692, KANK2, TSGA13, FBLN2, GSDMD, OR6C2, CNMD, PRRT2, SOX6, GREB1L, RMI2, SLC48A1, HS3ST4, VGF, TUBA4B, SYNGR3, SGK3, SH2D6, NDUFS7, ST20-MTHFS, FAM149A, SHLD2, TAF11L13, TMEM233, PFN3,
ARL4A, STRIT1, STRIP2, KRT82, LAYN, SIGLEC7, DCUN1D3, ERI2, PAEP, KRABD1, WFDC3, DNTTIP1, CRYBG1, CLHC1, CNOT9, DPP9, PM20D1, ABCG5, DUSP22, PLCE1, TAF1, MEIG1, AVPR1B, AQP2, LAIR2,
ASL, PTCD1, ZNF233, SLC23A1, ABCG8, USP17L7, ARID1B, COX7B, KCTD14, LSM5, MARVELD2, DSG4, TSTD1, FAM47E-STBD1, OR9G9, FMO3, ECM2, EPB42, OR8H1, RPS4Y1, PDPK1, OAF, CA4, ETV7, OPRPN,
SPCS3, CP, WLS, STK17B, MACROH2A1, AP1M1, EPHA3, OR5J2, ADPRHL1, NPAS1, RIOK1, LIN9, GPR174, CD1E, IMPDH2, CCDC200, GPIHBP1, ZNF385D, KRTAP20-1, PCDHAC1, TBX19, ADORA2B, ZNF358, TSPEAR, PARD3B,
SLC25A35, CCL24, CPLX2, SOCS5, GCLC, PLIN5, LIN28A, STOML2, IQCF3, EMP2, FAM50A, PLAU, NBEA, SSBP4, OR2B8, TCHHL1, CSRP1, OPRM1, FNDC8, DUOX1, SEC22A, OR5F1, ELP6, PPM1E, NR2F1,
CEACAM21, XCL1, PDIA6, BRD9, TRIP13, TIMM9, SERPINA3, FLRT1, CHODL, RAB18, TPGS2, NPSR1, CAPN10, EEF1AKMT4-ECE2, TM4SF19, KIAA0586, AMY1A, GALNT17, IFT25, EIF3CL, SLC25A27, CYP39A1, AGXT, STX4, GPM6B,
OR8J2, FASN, NIT2, GHRHR, OR2D3, TNFRSF10C, SHCBP1L, AGPAT5, KCNJ5, MALSU1, CCDC62, TMEM54, TMOD4, CGB1, CARD11, TM7SF2, CARTPT, USP32, PLEK, CH25H, MAPT, MOGAT1, PIGG, KLHDC1, ITIH1,
S100A9, ARHGAP25, GRM7, SEMA5A, ZNF607, MAGEB5, REC114, RNF4, KCNA2, ROPN1B, ALDH1A2, DMBX1, CASQ1, ZNF184, CCDC63, GSX2, ZNF790, MPZL1, ADGRD2, DIO2, ADM, ARHGEF38, ELP3, ST3GAL3, CLPSL2,
PVALB, NFIX, PDIA2, ZNF101, EPHX3, ADGRE1, LLPH, PLA2G4C, FRMPD4, ABCB1, OR4C46, PMCH, RASGRP3, STIMATE, STIMATE-MUSTN1, EFHD2, VILL, NDNF, FOCAD, OIP5, ATP23, GPR143, CHTF18, CRCP, CCDC124,
BICDL1, MPC2, ZNF706, KCNC1, TRHDE, SEMA3E, NUP62, TBCC, ST3GAL1, CMTM1, EIF3L, SLC7A6, RAB17, SEC14L3, RUFY1, OR2G2, SWSAP1, SPATC1, FLNA, C1S, PCDHB16, STK33, POLR2H, SERP1, SELENOT,
MED27, OR2T7, UCK2, TBX5, LMOD3, SLC7A4, DMRT3, AKR1A1, MAGEB6B, STYK1, CREB1, CYP2J2, SSU72L1, PLA2G4E, LCE1B, ATP2B3, RUBCN, ELMO2, MYO9B, SCHIP1, TTPA, CSTF3, MAGED4, TFAP2A, GPLD1,
NANOS2, ACTL10, OR4E1, CDY1B, CDY2B, CAMK2B, TBC1D12, EXO1, POU5F1, TLE5, LYSMD3, SP6, OCSTAMP, TEX29, MYL4, PRSS23, STAP2, PLET1, TMEM252, MCU, AMY1B, ZBTB48, OTX1, ADH5, KLF7,
MYF6, FCRL6, IVNS1ABP, NSMCE4A, KIR2DL4, MDFIC2, HCFC1R1, AGXT2, SKAP1, PRCD, NYAP2, SNX12, TNFRSF4, SLC66A1, OR1E2, DIDO1, DCD, A2ML1, NAT9, HTR1E, GLT6D1, PTP4A3, IRGC, KLRF1, PDCL2,
KANK3, VPS18, VPS45, PTPRCAP, OR10G2, NKX2-6, ZNF155, NFKBIL1, CEP162, TMEM74B, NOP53, PHF20, GCSAM, SPTLC1, MMP14, ESRP1, ACCSL, ZBTB7B, STOM, NOVA1, TNFRSF1B, TMEM238L, NPIPA6, TIGAR, SEC61G,
FTHL17, LRRC27, UFSP2, CFAP96, LAIR1, MMAB, TXLNG, OR4F17, ADGRE3, SMR3B, WFDC12, ADAM11, FAT3, STK38, SLC30A5, SREBF2, SLC6A19, CTCF, HTR3C, LOC102724652, PTRH2, PEBP4, NLRC3, POLH, CADM4,
IQCF5, CNN2, LDB2, KCNF1, SEH1L, PRPF18, MXD4, CLDN5, PARK7, CBLL2, NPY4R2, MRPS22, PMEL, PROK2, CCDC93, GCDH, NKAPL, TOMM34, STPG1, AHCYL2, DCXR, PLEKHG6, APOC2, USP36, GAL3ST3,
ADIG, NKPD1, CCER1, BLTP3A, TRIAP1, GPS1, GDF2, SLX1A, SLX1B, RNFT1-DT, CARMIL3, LIMA1, LMAN1, ANKAR, MAP1LC3A, SERPINB12, PLBD2, RPP14, FAF2, HTD2, AQP12A, AGPS, SLC32A1, PRR33, RNF139,
TMEM70, ROBO3, PTCHD3, RPL35A, AURKAIP1, KRT6B, SND1, DDX20, BBX, OR3A1, ZNF579, FXYD6-FXYD2, XNDC1N, ITGA3, OR8K3, LRRN3, ACOT13, TDP2, IL17RD, AANAT, OBSCN, ZMAT5, GTF2H2C, NCOA4, GOLT1A,
TENT2, EPC2, CCM2, RSPO4, CEP192, SHISAL1, GLMN, SIGLEC9, NTSR1, NPDC1, RAB10, BBIP1, ARHGAP31, NCR3, FUT3, MYOM2, PDYN, INAFM2, NDEL1, PGPEP1, TAS2R9, OR13H1, KCNS1, KLK14, RPL17-C18orf32,
FAM47A, DOLPP1, DUS4L, DUS4L-BCAP29, AADAT, OR2Z1, OR2F2, KIF25, FOXP1, PLEKHG5, FILIP1, ACY3, ARPC1B, RIIAD1, TENM1, CABP1, ZNF280C, ADAP1, RPL7L1, SLC30A3, DNAJC5G, VWA2, SNAPC1, HLA-DQB2, SKOR1,
ZNF268, APRT, RSPH10B, GSTT2, ANKRD62, UBB, VAPA, ANO10, ITIH4, LCE1A, DOCK8, HECA, IL1R1, SLC38A8, RYR1, KPLCE, VIT, SMCP, GXYLT1, ATP7A, PGK1, FREY1, EXOC3L4, AARD, STK31
